Disease: proximal symphalangism
Species: Homo sapiens
Database: Rat Genome Database disease ontology annotations
Description: A syndrome that is characterized by ankylosis of the proximal interphalangeal joints, carpal and tarsal bone fusion, and conductive deafness.
Identifier: DOID:0050788
Synonyms: Cushing's symphalangism; Cushing symphalangism; hereditary absence of proximal interphalangeal joints; hereditary absence of the proximal interphalangeal joints; Strasburger-Hawkins-Eldridge-Hargrave-McKusick syndrome; Strasburger-Hawkins-Eldridge syndrome
Parent terms: is a autosomal dominant disease; is a bone disease; is a syndrome; is a arthropathy
Child terms with annotated genes: proximal symphalangism 1 (1); proximal symphalangism 2 (1)
Evidence codes: EXP inferred from experiment; IAGP association of genotype and phenotype

Genes annotated directly (1):
- NOG (noggin): EXP from CTD; IAGP PMID:10080184; IAGP PMID:11846737; 1 more

Further genes annotated to more specific terms (1):
- GDF5 (growth differentiation factor 5)
